Organism: Homo sapiens
Source: miEAA, miRTarBase mature

microRNAs (2):
- hsa-miR-375-3p
- hsa-miR-26b-5p

microRNA set: MAPKAP1
